# GOBP_SINGLE_FERTILIZATION

Organism: Homo sapiens
Source: MSigDB 2026.2.Hs, GO biological process

single fertilization

Members (116):
ABHD2, ACR, ADAM18, ADAM2, ADAM20, ADAM21, ADAM32, ADCY3, AKAP3, AKAP4, ALDOA, ASTL, BPY2, BPY2B, BPY2C, CACNA1H, CCDC136, CCDC87, CD9, CDK1, CECR2, CLGN, CRISP1, DAZ2, DCST1,
DCST2, DKKL1, EQTN, FAM170B, FER1L5, FETUB, FIMP1, FREY1, GARIN1B, GLIPR1L1, GLRA1, GNPDA1, GPX5, HEXB, HVCN1, HYAL3, IFTAP, IGSF8, IQCF1, ITPR1, IZUMO1, IZUMO1R, LY6K, LYZL4, LYZL6,
MST1R, MYH9, NLRP5, NOX5, NPM2, NPR2, OR10J1, PAEP, PCSK4, PKDREJ, PLA2G10, PLAT, PLCB1, PLCZ1, PRND, PRSS37, PRSS55, RAB3A, RIMS1, ROPN1B, SERPINA5, SLC22A16, SMCP, SOFU1, SPA17,
SPACA3, SPACA4, SPACA5, SPACA5B, SPACA6, SPAG1, SPAM1, SPATA46, SPESP1, SPINK13, SPPL2C, STX2, STXBP1, SYT6, SYT8, TEX101, TEX46, TMEM81, TMEM95, TNP1, TNP2, TRIM36, TRPC3, TRPC6, TRPC7,
TUBGCP3, UBAP2L, UBXN8, UNC13B, VDAC2, WBP2NL, WDR54, WEE2, XKRY, ZAN, ZP1, ZP2, ZP3, ZP4, ZPBP, ZPBP2

Exact source: GO:0007338
